Relations of Homo sapiens PRRX2 in curated interaction databases, through Pathway Commons

PRRX2 interacts with SOX10 (HPRD) [PMID 16582099].
PRRX2 is in a complex with UCHL1 (CORUM) [PMID 29339092].